Organism: Homo sapiens
Source: MSigDB 2026.2.Hs, GO biological process

Members (54):
- ABCA7 (ATP binding cassette subfamily A member 7)
- ABCC8 (ATP binding cassette subfamily C member 8)
- ABL1 (ABL proto-oncogene 1, non-receptor tyrosine kinase)
- ADCY3 (adenylate cyclase 3)
- APP (amyloid beta precursor protein)
- BRSK1 (BR serine/threonine kinase 1)
- CARTPT (CART prepropeptide)
- CHRD (chordin)
- CHRNB2 (cholinergic receptor nicotinic beta 2 subunit)
- CLN3 (CLN3 lysosomal/endosomal transmembrane protein, battenin)
- CLSTN2 (calsyntenin 2)
- CREB1 (cAMP responsive element binding protein 1)
- DEAF1 (DEAF1 transcription factor)
- DRD1 (dopamine receptor D1)
- DRD2 (dopamine receptor D2)
- DRD3 (dopamine receptor D3)
- EIF4A3 (eukaryotic translation initiation factor 4A3)
- FOS (Fos proto-oncogene, AP-1 transcription factor subunit)
- FOXB1 (forkhead box B1)
- GRIA1 (glutamate ionotropic receptor AMPA type subunit 1)
- GRIN1 (glutamate ionotropic receptor NMDA type subunit 1)
- GRM5 (glutamate metabotropic receptor 5)
- KIT (KIT proto-oncogene, receptor tyrosine kinase)
- LGMN (legumain)
- MAP1A (microtubule associated protein 1A)
- MECP2 (methyl-CpG binding protein 2)
- NDRG4 (NDRG family member 4)
- NETO1 (neuropilin and tolloid like 1)
- NF1 (neurofibromin 1)
- NOG (noggin)
- NRGN (neurogranin)
- NTSR1 (neurotensin receptor 1)
- OPRK1 (opioid receptor kappa 1)
- PGRMC1 (progesterone receptor membrane component 1)
- PIAS1 (protein inhibitor of activated STAT 1)
- PLN (phospholamban)
- RAG1 (recombination activating 1)
- RAPGEF3 (Rap guanine nucleotide exchange factor 3)
- RELN (reelin)
- RGS14 (regulator of G protein signaling 14)
- SHANK1 (SH3 and multiple ankyrin repeat domains 1)
- SHANK2 (SH3 and multiple ankyrin repeat domains 2)
- SHANK3 (SH3 and multiple ankyrin repeat domains 3)
- SIGMAR1 (sigma receptor chaperone 1)
- SLC1A1 (solute carrier family 1 member 1)
- SLC6A1 (solute carrier family 6 member 1)
- SLC6A4 (solute carrier family 6 member 4)
- SYNPO (synaptopodin)
- TAC1 (tachykinin precursor 1)
- TACR1 (tachykinin receptor 1)
- TACR3 (tachykinin receptor 3)
- TAFA2 (TAFA chemokine like family member 2)
- TUBA1A (tubulin alpha 1a)
- UCN (urocortin)

Gene list: GOBP_ASSOCIATIVE_LEARNING
associative learning
Exact source: GO:0008306
